large ribosomal subunit
Dictyostelium discoideum, Gene Ontology annotations

The larger of the two subunits of a ribosome. Two sites on the ribosomal large subunit are involved in translation, namely the aminoacyl site (A site) and peptidyl site (P site).

Identifier: GO:0015934
Synonyms: ribosomal large subunit
Parent terms: is a ribosomal subunit
Child terms with annotated genes: organellar large ribosomal subunit (27); cytosolic large ribosomal subunit (47)
Aspect: cellular component
Evidence codes: IBA biological aspect of ancestor; IDA direct assay; IEA electronic annotation

Genes annotated directly (5):
- DDB_G0273295 (hypothetical protein): part of, IBA
- DDB_G0273771 (hypothetical protein): part of, IBA
- mrpl22 (ribosomal protein L22, mitochondrial): part of, IEA; IBA
- mrpl33 (ribosomal protein L33, mitochondrial): part of, IBA
- rpl19 (S60 ribosomal protein L19): part of, IDA PMID:1744106

Genes annotated directly: part of, IEA (11):
- rpl13a (S60 ribosomal protein L13a)
- rpl26 (S60 ribosomal protein L26)
- rpl17 (S60 ribosomal protein L17)
- DDB_G0290299 (hypothetical protein)
- mrpl15 (ribosomal protein L15, mitochondrial)
- mrpl14
- rpl10a (S60 ribosomal protein L10a)
- rpl27a (S60 ribosomal protein L27a)
- rpl8 (60S ribosomal protein L8)
- mrpl2
- DDB_G0290147 (hypothetical protein)

Further genes annotated to more specific terms (62):
DDB_G0272140, DDB_G0274407, DDB_G0274959, DDB_G0275673, DDB_G0275829, DDB_G0278195, DDB_G0279963, DDB_G0281601, DDB_G0283273, DDB_G0283275, DDB_G0283823, DDB_G0283861, DDB_G0290311, mrpl11, mrpl16, mrpl17, mrpl21, mrpl27, mrpl3, mrpl34, mrpl53, mrpl6, rpl10, rpl11, rpl12,
rpl13, rpl14, rpl15-1, rpl15-2, rpl18, rpl18a, rpl21, rpl22, rpl22a, rpl23, rpl23a, rpl24, rpl27, rpl28, rpl29, rpl3, rpl30, rpl31, rpl32, rpl34, rpl35, rpl35a, rpl36, rpl36a, rpl37,
rpl38, rpl39, rpl4, rpl5, rpl6, rpl7, rpl7a, rpl9, rplP0, rplP1, rplp1B, rplP2
